Organism: Homo sapiens
Source: Harmonizome dataset GO Cellular Component Annotations 2015
Set type: cellular component

Genes (111):
ADD3 AGTRAP AKAP12 AKT2 ANXA2 ARF6 ARFIP2 ARHGAP32 ARHGEF7 AXIN1 AXIN2 BIN2 C2CD5 CABP1 CAV1 CCN2 CD302 CLASP1 CLASP2 CLIC5 CNKSR1 COBL COL10A1 CRIP2 CTNNB1
CTTN CTTNBP2 CYTIP DBN1 DBNL DRD4 DST EPS8 ERMN FAM110C FBLIM1 FER FERMT2 FGA FGB FGF1 FGFR2 FGG FLNB FMN2 FMNL1 FNBP1 FNBP1L GIPC1 GLRX3
GPSM2 GRK4 GRM7 GYS2 HMCN1 ITCH ITPR2 KDF1 LAMC2 MAP2K1 MAP2K2 MARCKS MELK MISP MKLN1 MYH10 MYO10 MYO6 MYO7A MYO9B NDFIP1 NEDD4 NEDD9 NRBP1 NUCLEOLIN
OOEP OR2C1 PAFAH1B1 PARD3 PARD6A PARD6B PDZD4 PLA2G4C POTEF PRKD1 PSEN1 PSEN2 PTK2 PTK2B PXN RAI14 RHOA RIC8B RYR1 SCIN SEPTIN2 SEPTIN5 SEPTIN7 SNCA SPINK5
SPIRE1 SPIRE2 SPRR4 TCL1A TLE6 TRAF2 TRAF6 TRIP10 TSC1 USP2 WDPCP

Gene list: cell cortex
The region of a cell that lies just beneath the plasma membrane and often, but not always, contains a network of actin filaments and associated proteins. (Gene Ontology, GO_0005938)
Link: http://amigo.geneontology.org/amigo/term/GO:0005938
